GO0051965 positive regulation of synapse assembly
Homo sapiens, miEAA, miRWalk GO mature

microRNAs (30):
hsa-let-7b-5p, hsa-miR-1-3p, hsa-miR-122-5p, hsa-miR-124-3p, hsa-miR-125b-5p, hsa-miR-148b-3p, hsa-miR-155-5p, hsa-miR-17-3p, hsa-miR-17-5p, hsa-miR-193b-3p, hsa-miR-195-5p, hsa-miR-199a-3p, hsa-miR-199a-5p, hsa-miR-19a-3p, hsa-miR-21-5p, hsa-miR-210-3p, hsa-miR-212-3p, hsa-miR-22-3p, hsa-miR-24-2-5p, hsa-miR-26b-5p, hsa-miR-30a-5p, hsa-miR-328-3p, hsa-miR-331-3p, hsa-miR-34a-5p, hsa-miR-375-3p,
hsa-miR-378a-3p, hsa-miR-425-3p, hsa-miR-505-3p, hsa-miR-802, hsa-miR-92a-3p
